Phenotype: abdominal dorsal multidendritic neuron
Species: Drosophila melanogaster
Database: FlyBase phenotype annotations (phenotypic class, or the anatomical structure affected)
Description: Any larval dorsal multidendritic neuron (FBbt:00002024) that has its soma located in some larval abdominal segment (FBbt:00001747).
Identifier: FBbt:00007500
Parent terms: is a larval dorsal multidendritic neuron; is a larval abdominal intersegmental nerve neuron; is a larval abdominal multidendritic neuron; is a larval abdominal nerve sensory neuron
Child terms with annotated genes: abdominal dorsal multidendritic neuron ddaA (2); abdominal dorsal multidendritic neuron ddaC (5); abdominal dorsal multidendritic neuron ddaD (2); abdominal dorsal multidendritic neuron ddaE (9); abdominal dorsal bipolar neuron dbp (4); abdominal dorsal multidendritic neuron ddaF (2)

Genes whose perturbation gives this phenotype (3):
- Rab5 (Rab5): Rab5<2> (P-stage, somatic clone) PMID:25158855
- Vps28 (Vacuolar protein sorting 28): Vps28<B9> (P-stage, somatic clone) PMID:25158855
- shrb (shrub): shrb<G5> (P-stage, somatic clone) PMID:25158855

Further genes annotated to more specific terms (16):
- Adf1 (Adh transcription factor 1)
- amos (absent MD neurons and olfactory sensilla)
- Dcr-1 (Dicer-1)
- heca (headcase)
- Imp (IGF-II mRNA-binding protein)
- lola (longitudinals lacking)
- mir-9a (mir-9a stem loop)
- numb (numb)
- path (pathetic)
- pnr (pannier)
- prel (preli-like)
- sens (senseless)
- sna (snail)
- spdo (sanpodo)
- ttk (tramtrack)
- wor (worniu)
